# tail blood vessel

Organism: Mus musculus
Source: Alliance of Genome Resources curated wild-type expression
Aspect: anatomical structure

Genes expressed here (3):
- Acta2 (actin alpha 2, smooth muscle, aorta): (TS19, immunohistochemistry) PMID:37470182
- Pald1 (phosphatase domain containing, paladin 1): (TS17, knock-in reporter) PMID:22354871
- Pecam1 (platelet/endothelial cell adhesion molecule 1): (TS17, immunohistochemistry) PMID:17998398; (TS19, immunohistochemistry) PMID:23187127

Further genes annotated to more specific terms (1):
Dip2a

Identifier: EMAPA:35848
Parent terms: is a blood vessel; part of tail
Child terms with annotated genes: tail vein (1)
